Gene list: ZMYM2
Species: Homo sapiens
Database: Enrichr library BioPlex 2017
Set type: proteins that physically interact with the named protein or belong to its complex
Resource: http://bioplex.hms.harvard.edu/

Genes (14):
ARRDC1 GATD1 HDAC1 MATN4 PCK2 PSG8 RPE65 ST8SIA1 TRIM10 TRIM35 TSPYL6 ZNF202 ZNF263 ZSCAN5A
